# Gizzard

Organism: Homo sapiens
Source: Enrichr library Jensen TISSUES
Set type: genes or proteins expressed in a tissue or cell type
Resource: http://tissues.jensenlab.org/

Genes (21):
- ACTG1 (actin gamma 1)
- ACTG2 (actin gamma 2, smooth muscle)
- CALD1 (caldesmon 1)
- CALM1 (calmodulin 1)
- CALM2 (calmodulin 2)
- CALM3 (calmodulin 3)
- ENTPD2 (ectonucleoside triphosphate diphosphohydrolase 2)
- GGA1 (golgi associated, gamma adaptin ear containing, ARF binding protein 1)
- HSD11B2 (hydroxysteroid 11-beta dehydrogenase 2)
- MGAM (maltase-glucoamylase)
- MYL9 (myosin light chain 9)
- MYLK (myosin light chain kinase)
- MYLK2 (myosin light chain kinase 2)
- MYLK3 (myosin light chain kinase 3)
- PPP1R12A (protein phosphatase 1 regulatory subunit 12A)
- TAGLN (transgelin)
- TPM2 (tropomyosin 2)
- TPM3 (tropomyosin 3)
- TTI2 (TELO2 interacting protein 2)
- VCL (vinculin)
- WDTC1 (WD and tetratricopeptide repeats 1)
